# amino-acid betaine transport

Organism: Pseudomonas aeruginosa PAO1
Source: Gene Ontology annotations
Aspect: biological process
Evidence codes: IDA direct assay; ISS sequence or structural similarity

The directed movement of betaine, the N-trimethyl derivative of an amino acid, into, out of or within a cell, or between cells, by means of some agent such as a transporter or pore.

Genes annotated directly (7):
- PA3888 (ABC transporter permease): involved in, ISS PMID:17660277
- PA3889 (ABC transporter): involved in, ISS PMID:17660277
- PA3890 (ABC transporter permease): involved in, ISS PMID:17660277
- PA3891 (ABC transporter ATP-binding protein): involved in, IDA PMID:17660277
- PA5376 (ABC transporter ATP-binding protein): involved in, IDA PMID:19919675
- PA5377 (ABC transporter permease): involved in, IDA PMID:19919675
- PA5378 (hypothetical protein): involved in, IDA PMID:19919675

Further genes annotated to more specific terms (11):
PA1540 PA1541 PA2761 PA2762 PA3236 PA4990 PA5094 PA5095 PA5291 PA5388 sdaB

Identifier: GO:0015838
Synonyms: betaine transport
Parent terms: is a quaternary ammonium group transport; is a modified amino acid transport
Child terms with annotated genes: carnitine transport (9); glycine betaine transport (17)
